Phenotype: increased protein localization to cell tip during nitrogen starvation
Species: Schizosaccharomyces pombe
Database: PomBase single-locus phenotype annotations
Description: A cell phenotype in which the localization of a protein to the cell tip is increased when the cell is subject to nitrogen starvation.
Identifier: FYPO:0007527
Synonyms: increased protein localization to cell tip during nitrogen depletion; increased protein localization to cell tip during nitrogen deprivation
Parent terms: is a abnormal protein localization to cell tip

Genes whose perturbation gives this phenotype (1):
- sty1 (mitogen-activated protein kinase Sty1): sty1-T97A (amino_acid_mutation, Not assayed or wild type, microscopy) PMID:27746023
